Gene list: positive regulation of signal transduction by p53 class mediator
Species: Homo sapiens
Database: Harmonizome dataset GO Biological Process Annotations
Description: Any process that activates or increases the frequency, rate or extent of signal transduction by p53 class mediator. (Gene Ontology, GO_1901798)
Link: http://amigo.geneontology.org/amigo/term/GO:1901798
Set type: biological process
Association: gene-biological process associations from curated gene annotations
Measurement: association by literature curation

Genes (18):
TP73, ATR, MSX1, PLA2R1, DDX5, HEXIM1, ZNF385A, STEAP3, CDK5RAP3, ANKRD1, EEF1E1, PMAIP1, UBB, CHD5, HIC1, ATM, SPRED2, SPRED1
